abnormal lateral ventricle morphology
Rattus norvegicus, Rat Genome Database, Mammalian Phenotype annotations

any structural anomaly of the cavity in each of the cerebral hemispheres derived from the cavity of the embryonic neural tube; they are separated from each other by the septum pellucidum, and each communicates with the third ventricle by the foramen of Monro, through which also the choroid plexuses of the lateral ventricles become continuous with that of the third ventricle

Identifier: MP:0000823
Synonyms: abnormal ventricle of cerebral hemisphere morphology; abnormal ventriculus lateralis morphology
Parent terms: is a abnormal telencephalon morphology; is a abnormal brain ventricle morphology
Child terms with annotated genes: dilated lateral ventricle (2); enlarged lateral ventricles (4)

Genes whose perturbation gives this phenotype (1):
- Depdc5 (DEP domain containing 5, GATOR1 subcomplex subunit): PMID:26873552

Further genes annotated to more specific terms (5):
- Bckdk (branched chain ketoacid dehydrogenase kinase)
- Ccdc39 (coiled-coil domain 39 molecular ruler complex subunit)
- L1cam (L1 cell adhesion molecule)
- Slc9a6 (solute carrier family 9 member A6)
- Tmem67 (transmembrane protein 67)
